Organism: Mus musculus
Source: MSigDB 2026.2.Mm, Mammalian Phenotype Ontology

Members (9):
Cebpb, Esr2, Ikbkg, Klf10, Lgals7, Pkp3, Ppard, Prdx1, Sharpin

Gene set: MP_INCREASED_KERATINOCYTE_APOPTOSIS
increase in the number of keratinocytes undergoing programmed cell death
Exact source: MP:0009580
